Gene list: adh1a
Organism: Homo sapiens
Source: Harmonizome dataset GeneRIF Biological Term Annotations
Set type: biological term
Association: gene-biological term associations from literature-supported statements describing functions of genes
Measurement: association by literature curation
alcohol dehydrogenase 1A (class I), alpha polypeptide. This gene encodes a member of the alcohol dehydrogenase family. The encoded protein is the alpha subunit of class I alcohol dehydrogenase, which consists of several homo- and heterodimers of alpha, beta and gamma subunits. Alcohol dehydrogenases catalyze the oxidation of alcohols to aldehydes. This gene is active in the liver in early fetal life but only weakly active in adult liver. This gene is found in a cluster with six additional alcohol dehydrogenase genes, including those encoding the beta and gamma subunits, on the long arm of chromosome 4. Mutations in this gene may contribute to variation in certain personality traits and substance dependence. [provided by RefSeq, Nov 2010] (NCBI Entrez Gene Database, 124)

Genes (4):
- ADH1A (alcohol dehydrogenase 1A (class I), alpha polypeptide)
- ADH1B (alcohol dehydrogenase 1B (class I), beta polypeptide)
- ADH7 (alcohol dehydrogenase 7 (class IV), mu or sigma polypeptide)
- GATA2 (GATA binding protein 2)
